Cell type: Macrophage, Central nervous system
Species: Homo sapiens
Database: CellMarker 2.0
Cell Ontology: CL:0000235
Papers: The landscape of myeloid and astrocyte phenotypes in acute multiple sclerosis lesions. Acta neuropathologica communications 2019 (PMID 31405387)
Tissue: Central nervous system
Condition: normal

Marker genes (1):
- CD68 (CD68 molecule): experiment (PMID 31405387)
